GO term: mitochondrial DNA catabolic process
Species: Canis lupus familiaris
Database: Gene Ontology annotations
Description: The chemical reactions and pathways resulting in the breakdown of mitochondrial DNA.
Identifier: GO:0032043
Synonyms: mitochondrial DNA breakdown; mitochondrial DNA catabolism; mitochondrial DNA degradation; mtDNA breakdown; mtDNA catabolic process; mtDNA catabolism
Parent terms: is a DNA catabolic process; is a mitochondrial DNA metabolic process
Aspect: biological process
Evidence codes: IEA electronic annotation

Genes annotated directly (1):
- ENDOG (endonuclease G): involved in, IEA
